# 3'-phospho-5'-adenylyl sulfate transmembrane transport

Organism: Arabidopsis thaliana
Source: Gene Ontology annotations
Aspect: biological process
Evidence codes: IEA electronic annotation

The process in which 3'-phospho-5'-adenylyl sulfate is transported across a membrane.

Genes annotated directly: involved in, IEA (4):
- AT5G59740 (UDP-N-acetylglucosamine (UAA) transporter family)
- UTR2 (UDP-galactose transporter 2)
- UTR5 (UDP-galactose transporter 5)
- AT1G12600 (UDP-N-acetylglucosamine (UAA) transporter family)

Identifier: GO:1902559
Synonyms: 3'-phosphoadenosine 5'-phosphosulfate transmembrane transport
Parent terms: is a 3'-phosphoadenosine 5'-phosphosulfate transport; is a purine-containing compound transmembrane transport; is a nucleotide transmembrane transport
